Organism: Homo sapiens
Source: Harmonizome dataset GO Biological Process Annotations 2023
Set type: biological process
Association: gene-biological process associations from curated gene annotations
Measurement: association by literature curation

Genes (9):
- STK17A (serine/threonine kinase 17a)
- BCL2L11 (BCL2 like 11)
- SFRP1 (secreted frizzled related protein 1)
- TP63 (tumor protein p63)
- IER3IP1 (immediate early response 3 interacting protein 1)
- GAS6 (growth arrest specific 6)
- PRDM11 (PR/SET domain 11)
- STK17B (serine/threonine kinase 17b)
- BTG1 (BTG anti-proliferation factor 1)

Gene list: regulation of fibroblast apoptotic process
Any process that modulates the frequency, rate or extent of fibroblast apoptotic process. (Gene Ontology, GO_2000269)
Link: http://amigo.geneontology.org/amigo/term/GO_2000269
